GO term: leukotriene transport
Species: Homo sapiens
Database: Gene Ontology annotations
Description: The directed movement of leukotrienes into, out of or within a cell, or between cells, by means of some agent such as a transporter or pore. Leukotrienes are linear C20 endogenous metabolites of arachidonic acid (icosa-5,8,11,14-tetraenoic acid) containing a terminal carboxy function and four or more double bonds (three or more of which are conjugated) as well as other functional groups.
Identifier: GO:0071716
Parent terms: is a icosanoid transport
Aspect: biological process
Evidence codes: IDA direct assay; IEA electronic annotation; IMP mutant phenotype; ISS sequence or structural similarity

Genes annotated directly (7):
- ABCC10 (ATP binding cassette subfamily C member 10): involved in, IDA PMID:23087055; IEA
- ABCC4 (ATP binding cassette subfamily C member 4 (PEL blood group)): involved in, IDA PMID:17959747; IEA
- ABCC1 (ATP binding cassette subfamily C member 1 (ABCC1 blood group)): involved in, ISS; IEA
- ABCC3 (ATP binding cassette subfamily C member 3): involved in, IMP PMID:11581266
- ABCC11 (ATP binding cassette subfamily C member 11): involved in, IDA PMID:15537867
- ABCC6 (ATP binding cassette subfamily C member 6): involved in, IDA PMID:11880368
- ABCC2 (ATP binding cassette subfamily C member 2): involved in, IMP PMID:10220572
